CXCL14
Homo sapiens, miEAA, miRTarBase mature

microRNAs (5):
- hsa-miR-2276-3p
- hsa-miR-3119
- hsa-miR-4772-3p
- hsa-miR-518a-5p
- hsa-miR-527
